GO term: carbohydrate metabolic process
Species: Candida parapsilosis CDC317
Database: Gene Ontology annotations
Description: The chemical reactions and pathways involving carbohydrates, any of a group of organic compounds based of the general formula Cx(H2O)y.
Identifier: GO:0005975
Synonyms: carbohydrate metabolism
Parent terms: is a primary metabolic process
Child terms with annotated genes: polysaccharide metabolic process (11); monosaccharide metabolic process (19); glycerol metabolic process (2); oligosaccharide metabolic process (6); carbohydrate biosynthetic process (13); carbohydrate catabolic process (9)
Aspect: biological process
Evidence codes: IEA electronic annotation

Genes annotated directly: acts upstream of or within, IEA (65):
AGM1, AMS1, BGL2, BGL22, CDA2, CHT1, CHT2, CHT21, CHT22, CHT3, CHT4, CPAR2_100160, CPAR2_103400, CPAR2_109930, CPAR2_205080, CPAR2_211340, CPAR2_212780, CPAR2_300170, CPAR2_300540, CPAR2_302570, CPAR2_400130, CPAR2_400770, CPAR2_403850, CPAR2_405000, CPAR2_405160,
CPAR2_407460, CPAR2_503630, CPAR2_801130, CPAR2_807930, CRH11, CRH12, CWH41, DCW1, DFG5, EXG2, FAV3, FBA1, FBP1, GAL10, GDB1, GLC3, GLK1, GPD1, GPD2, GPH1, GUT1, HEX1, HXK1, HXK2, MNS1,
MP65, NAG1, NGS1, NTC1, PGM2, PMI1, ROT2, SCW4, SGA1, SOL3, TAL1, UGT51C1, UTR2, XKS1, XOG1

Further genes annotated to more specific terms (32):
ATC1, CDC19, CGA1, CPAR2_106310, CPAR2_205730, CPAR2_207000, CPAR2_209220, CPAR2_209330, CPAR2_404060, CPAR2_404070, CPAR2_700340, DAK2, FKS1, FKS2, GAL1, GAL7, GND1, GPM2, GSL1, PCK1, PFK26, PGA4, PHR2, PMR1, RBK1,
REP1, TDH3, TPI1, TPS1, TPS2, VAN1, ZWF1
